Organism: Homo sapiens
Source: Gene Ontology annotations
Aspect: molecular function
Evidence codes: IDA direct assay; IEA electronic annotation

Genes annotated directly (2):
- CREBBP (CREB binding lysine acetyltransferase): enables, IDA PMID:21131905; IEA
- EP300 (EP300 lysine acetyltransferase): enables, IDA PMID:21131905; IEA

GO term: histone H3K18 acetyltransferase activity
Catalysis of the reaction: acetyl-CoA + histone H3 L-lysine (position 18) = CoA + histone H3 N6-acetyl-L-lysine (position 18).
Identifier: GO:0043993
Synonyms: histone acetylase activity (H3-K18 specific); histone acetyltransferase activity (H3-K18 specific); histone H3-K18 acetyltransferase activity; histone lysine N-acetyltransferase activity (H3-K18 specific)
Parent terms: is a histone H3 acetyltransferase activity
